# STAT3 (part 2 of 2)

Organism: Homo sapiens
Source: Harmonizome dataset ChEA Transcription Factor Targets
Set type: transcription factor
Association: target gene-transcription factor associations from low-throughput or high-throughput transcription factor functional studies
Measurement: association by data aggregation

signal transducer and activator of transcription 3 (acute-phase response factor). The protein encoded by this gene is a member of the STAT protein family. In response to cytokines and growth factors, STAT family members are phosphorylated by the receptor associated kinases, and then form homo- or heterodimers that translocate to the cell nucleus where they act as transcription activators. This protein is activated through phosphorylation in response to various cytokines and growth factors including IFNs, EGF, IL5, IL6, HGF, LIF and BMP2. This protein mediates the expression of a variety of genes in response to cell stimuli, and thus plays a key role in many cellular processes such as cell growth and apoptosis. The small GTPase Rac1 has been shown to bind and regulate the activity of this protein. PIAS3 protein is a specific inhibitor of this protein. Three alternatively spliced transcript variants encoding distinct isoforms have been described. [provided by RefSeq, Jul 2008] (NCBI Entrez Gene Database, 6774)

Genes, continued:
MCPH1, MCRS1, MCTP1, MCTP2, MDC1, MDFIC, MDGA2, MDK, MDM4, ME2, ME3, MEAK7, MECOM, MED1, MED12L, MED13, MED14, MED18, MED23, MED26, MED27, MED30, MED4, MED6, MED8,
MEF2A, MEF2D, MEGF11, MEGF9, MEIS1, MEIS2, MEMO1, MEOX2, MEP1A, MEPCE, MESP2, METAP1, METRNL, METTL21A, METTL21C, METTL24, METTL2A, METTL2B, METTL4, MEX3A, MFAP1, MFAP5, MFF, MFSD1, MFSD2A,
MFSD6, MGA, MGAM, MGAT4A, MGAT4C, MGAT5, MGLL, MGST1, MGST2, MIA2, MIAT, MIB1, MIB2, MICAL2, MICALL2, MICU3, MIDEAS, MIDN, MIER1, MIER2, MIGA2, MINDY4, MINK1, MIPOL1, MIR145,
MIR149, MIR155, MIR15A, MIR183, MIR190A, MIR204, MIR205, MIR218-2, MIR23B, MIR30B, MIR33A, MIR500A, MIR802, MITD1, MITF, MKKS, MKRN1, MKRN3, MKS1, MKX, MLEC, MLLT3, MLLT6, MLPH, MLXIPL,
MMADHC, MMD2, MMEL1, MMP13, MMP15, MMP20, MMP21, MMP23B, MMP24, MMP25, MMP28, MMP9, MMS19, MMS22L, MNAT1, MNDA, MNS1, MOB3A, MOBP, MOCS2, MOGAT1, MOGAT2, MON2, MORC1, MORC3,
MORN3, MORN5, MOSMO, MOSPD3, MOXD1, MOXD2P, MPHOSPH6, MPHOSPH9, MPL, MPND, MPPED2, MPV17, MPV17L, MR1, MRAS, MREG, MRFAP1, MRGPRX1, MRM1, MRNIP, MRO, MROH1, MROH7, MROH8, MRPL1,
MRPL11, MRPL19, MRPL21, MRPL3, MRPL30, MRPL38, MRPL45, MRPL51, MRPL58, MRPS12, MRPS2, MRPS23, MRPS27, MRPS28, MRPS30, MRPS33, MRPS5, MRRF, MRTFA, MRTFB, MS4A4A, MS4A7, MSANTD1, MSGN1, MSH3,
MSH6, MSI1, MSI2, MSL3B, MSN, MSRA, MST1L, MST1P2, MSX1, MT3, MTA2, MTA3, MTCL1, MTDH, MTHFD1L, MTIF3, MTMR12, MTMR14, MTMR2, MTMR6, MTPAP, MTPN, MTR, MTRES1, MTREX,
MTRF1, MTTP, MTUS1, MTX1, MUC1, MUC20, MUTYH, MVB12B, MXD3, MYADM, MYB, MYBL2, MYBPH, MYC, MYCBP, MYCN, MYCT1, MYD88, MYEOV, MYH10, MYH11, MYH13, MYH15, MYH16, MYH9,
MYL1, MYL10, MYL2, MYL4, MYL6, MYL6B, MYLK2, MYLK3, MYO10, MYO15A, MYO16, MYO1B, MYO1D, MYO1G, MYO1H, MYO3B, MYO5C, MYO7B, MYO9A, MYO9B, MYOF, MYOM2, MYOZ3, MYPOP, MYRF,
MYRFL, MYRIP, MYSM1, MYT1L, MZB1, MZT1, N4BP1, NAA11, NAA16, NAA20, NAA30, NAA35, NAA40, NAALADL2, NABP1, NACC1, NACC2, NAGA, NAGPA, NALCN, NALF1, NAMPT, NANOG, NAPA, NAPEPLD,
NAPG, NAPRT, NARS2, NASP, NAT1, NAV2, NBAS, NBEA, NBEAL1, NBN, NBPF1, NBR1, NCALD, NCAM1, NCAM2, NCAPD2, NCAPG, NCAPG2, NCCRP1, NCDN, NCK2, NCKAP5, NCKIPSD, NCLN, NCOA2,
NCOA3, NCOA6, NCOR1P1, NCOR2, NDC1, NDE1, NDFIP1, NDST1, NDST2, NDUFA10, NDUFA13, NDUFA5, NDUFA8, NDUFA9, NDUFAF1, NDUFAF3, NDUFAF4, NDUFAF5, NDUFAF6, NDUFB5, NDUFB7, NDUFS1, NDUFS2, NDUFS3, NDUFS4,
NDUFS7, NDUFV2, NEAT1, NEBL, NECAP2, NECTIN1, NECTIN2, NECTIN3, NEDD4, NEDD4L, NEFL, NEFM, NEIL3, NEK1, NEK10, NEK11, NEK2, NEK4, NEK6, NELFB, NELL1, NELL2, NEMF, NEO1, NETO2,
NEURL3, NEUROD4, NEUROG1, NF1, NF2, NFAT5, NFATC1, NFATC2, NFIA, NFIB, NFIL3, NFKB1, NFKBIB, NFKBIE, NFKBIZ, NFU1, NFXL1, NFYB, NGF, NGFR, NHLH2, NHSL3, NID2, NINJ2, NIPA2,
NIPAL4, NIPSNAP1, NIPSNAP3A, NIPSNAP3B, NKAIN1, NKAIN2, NKAIN3, NKTR, NKX1-2, NKX2-2, NKX2-3, NKX2-5, NKX6-1, NKX6-3, NLGN1, NLN, NLRC5, NLRP1, NLRP12, NME1, NME2, NME8, NMI, NMNAT2, NMNAT3,
NMRAL1, NMT1, NMUR1, NMUR2, NNT, NOC4L, NOCT, NOD2, NOG, NOL10, NOL11, NOL3, NOL4, NOL4L, NOLC1, NOPCHAP1, NOS1, NOS1AP, NOS2, NOTCH1, NOTO, NOTUM, NOX3, NOXA1, NPAS1,
NPAS2, NPAS3, NPEPL1, NPEPPS, NPFFR2, NPHP3-AS1, NPL, NPLOC4, NPPC, NPR2, NPVF, NQO1, NR1D1, NR1D2, NR1H5P, NR2E1, NR2F1, NR2F2, NR2F6, NR3C1, NR3C2, NR4A2, NR5A1, NR5A2, NR6A1,
NRAS, NRBF2, NRDC, NREP, NRF1, NRG1, NRG2, NRG3, NRN1, NRP2, NRROS, NRTN, NRXN1, NRXN3, NSD2, NSG1, NSG2, NSL1, NSMCE1, NSUN7, NT5C1B, NT5DC2, NT5E, NT5M, NTM,
NTN4, NTN5, NTNG1, NTRK2, NTRK3, NTSR1, NUBPL, NUDC, NUDCD3, NUDT12, NUDT21, NUDT3, NUDT4, NUF2, NUFIP2, NUMB, NUP133, NUP153, NUP155, NUP160, NUP214, NUP35, NUP42, NUP58, NUP88,
NUP98, NUPR1, NVL, NWD1, NWD2, NXN, NXNL2, NXPE2, NXPE3, NXPH1, NXPH2, NXPH3, NXT1, NYAP1, NYAP2, OAS2, OASL, OAT, OBP2B, OCA2, OCIAD1, OCLN, OCM, ODAD1, ODAD4,
ODC1, ODF4, OFCC1, OGDHL, OIT3, OLA1, OLFM1, OLFM3, OLFM4, OLFML3, OLIG1, OLIG2, OLIG3, OMA1, ONECUT1, ONECUT2, OOEP, OPA1, OPA3, OPCML, OPLAH, OPN5, OPRD1, OPRL1, OPRM1,
OPRPN, OR10J1, OR1M1, OR2B2, OR2K2, OR2M2, OR2T4, OR2Z1, OR3A3, OR4A16, OR4A47, OR4A5, OR4D1, OR4D9, OR4M1, OR4N3P, OR4P4, OR51E1, OR51F1, OR51G1, OR51I1, OR51L1, OR52B2, OR52N5, OR56A5,
OR5A2, OR5AK2, OR5B12, OR5B3, OR5L1, OR5T2, OR6A2, OR6C3, OR6C74, OR6C75, OR6N2, OR6W1P, OR6X1, OR7E156P, OR8I2, OR8J1, OR8U8, OR9K2, ORAI1, ORC1, ORC3, ORC4, ORC5, ORC6, ORM1,
ORMDL1, ORMDL3, OSBPL10, OSBPL1A, OSBPL3, OSBPL6, OSBPL9, OSGIN1, OSM, OSR1, OSR2, OSTC, OSTF1, OSTM1, OTOA, OTOGL, OTOS, OTP, OTUD1, OTUD3, OTUD7A, OXCT1, OXNAD1, OXR1, OXSM,
OXSR1, P2RX4, P2RY12, P2RY2, P4HA3, PABPC1, PABPC4L, PACRG, PACRGL, PACS1, PADI3, PAG1, PAICS, PAK2, PAK4, PAK6, PALM2AKAP2, PALMD, PALS2, PAMR1, PAN3, PANK1, PANK3, PAPOLG, PAPPA,
PAPSS2, PAQR8, PARD3, PARD3B, PARD6B, PARM1, PARN, PARP14, PARP16, PARP3, PARP6, PARP8, PARVA, PASK, PATJ, PATZ1, PAWR, PAX1, PAX2, PAX3, PAX5, PAX6, PAX7, PAX9, PBX1,
PBXIP1, PCBD2, PCBP1, PCCA, PCDH1, PCDH10, PCDH15, PCDH18, PCDH9, PCDHB16, PCDHGA10, PCDHGA12, PCDHGA9, PCDHGB5, PCDHGB6, PCDHGC5, PCGEM1, PCGF6, PCIF1, PCM1, PCMTD1, PCNX1, PCNX2, PCNX3, PCOLCE,
PCSK1, PCSK5, PCSK9, PCYT1A, PDCD1, PDCD1LG2, PDCD4, PDCD6IP, PDCD7, PDE11A, PDE12, PDE1C, PDE3A, PDE3B, PDE4B, PDE4D, PDE4DIP, PDE6A, PDE6G, PDE7B, PDE8A, PDE8B, PDE9A, PDGFA, PDGFB,
PDGFC, PDGFRA, PDHB, PDHX, PDIA4, PDK1, PDK4, PDLIM3, PDLIM7, PDPN, PDPR, PDS5A, PDSS2, PDXDC1, PDYN, PDZD2, PDZD9, PDZK1, PDZRN3, PDZRN4, PEAK1, PEAR1, PEBP1, PEDS1, PELI2,
PELI3, PEPD, PEX1, PEX13, PEX19, PEX3, PEX5, PEX5L, PFDN4, PFKFB2, PFKFB4, PFKL, PFKM, PFKP, PGAP2, PGAP4, PGAP6, PGBD5, PGF, PGLYRP2, PGM1, PGS1, PHACTR3, PHACTR4, PHC1,
PHC2, PHC3, PHETA1, PHF12, PHF14, PHF19, PHF20, PHF20L1, PHF21A, PHF2P1, PHGDH, PHKB, PHLPP1, PHTF2, PHYHIPL, PI4K2B, PI4KA, PID1, PIEZO1, PIGB, PIGC, PIGK, PIGL, PIGN, PIGT,
PIGW, PIH1D1, PIK3C2A, PIK3C2G, PIK3C3, PIK3R1, PIK3R3, PIK3R5, PIM1, PIM3, PIP4K2C, PIP4P1, PIP5K1C, PIP5KL1, PIPOX, PITPNB, PITPNC1, PITRM1, PITX1, PITX2, PKD1, PKD1L2, PKHD1, PKIA, PKIB,
PKIG, PKM, PKN2, PKNOX1, PKNOX2, PKP1, PKP2, PKP4, PLA2G2F, PLA2G4A, PLA2G4F, PLA2G5, PLA2R1, PLAAT1, PLAAT5, PLAC8, PLAT, PLCD3, PLCD4, PLCE1, PLCG2, PLCL1, PLCL2, PLCXD1, PLCXD2,
PLCXD3, PLD1, PLD5, PLEC, PLEKHA4, PLEKHA7, PLEKHA8, PLEKHF1, PLEKHF2, PLEKHG1, PLEKHG3, PLEKHG4, PLEKHG6, PLEKHM1, PLEKHM3, PLEKHO2, PLEKHS1, PLIN1, PLIN4, PLK2, PLLP, PLOD1, PLOD2, PLPP1, PLPP3,
PLPPR5, PLRG1, PLS1, PLSCR1, PLSCR5, PLVAP, PLXDC2, PLXNA1, PLXNA2, PLXNA4, PLXNC1, PMAIP1, PMEPA1, PMF1, PML, PMP22, PMS2, PMVK, PNKD, PNLIPRP1, PNMA2, PNMA5, PNMA8A, PNP, PNPLA1,
PNPLA3, PNPT1, PNRC1, PNRC2, POC5, POFUT3, POGLUT3, POLA2, POLE, POLE4, POLG2, POLI, POLQ, POLR1A, POLR1F, POLR2E, POLR2F, POLR2M, POLR3D, POMT1, PON1, POP4, POP5, POPDC2, POR,
POSTN, POT1, POTEA, POTEB, POU3F1, POU3F2, POU4F1, POU4F2, POU4F3, POU5F1, POU6F2, PPARD, PPARGC1B, PPAT, PPEF2, PPFIBP1, PPHLN1, PPM1A, PPM1B, PPM1D, PPM1F, PPM1H, PPM1L, PPME1, PPP1CC,
PPP1R12A, PPP1R12C, PPP1R15A, PPP1R15B, PPP1R16B, PPP1R1A, PPP1R1C, PPP1R2, PPP1R3B, PPP1R9A, PPP2R2A, PPP2R2B, PPP2R2C, PPP2R3A, PPP2R5B, PPP2R5E, PPP3CA, PPP4R3A, PPP6R2, PPRC1, PPT1, PRAC1, PRAG1, PRAME, PRAMEF12,
PRDM1, PRDM14, PRDM16, PRDM2, PRDM6, PRDM7, PRDM8, PRDM9, PRDX1, PRDX6, PRELID2, PREP, PREX1, PRICKLE1, PRICKLE2, PRIM1, PRIM2, PRIMA1, PRKAA1, PRKAA2, PRKACB, PRKAG2, PRKAR1B, PRKAR2A, PRKAR2B,
PRKCA, PRKCB, PRKCE, PRKCH, PRKCQ, PRKD1, PRKD2, PRKDC, PRKG1, PRKN, PRM1, PRMT5, PRMT8, PRODH, PROK2, PRORSD1P, PROS1, PROX1, PROX2, PRP4K, PRPF18, PRPS1, PRR14, PRR14L, PRR16,
PRR5, PRR5L, PRRC2A, PRRC2B, PRRG4, PRRT3, PRSS16, PRSS23, PRSS27, PRSS30P, PRSS54, PRTN3, PRUNE2, PSAPL1, PSD3, PSEN1, PSEN2, PSMA3, PSMB1, PSMB2, PSMB6, PSMB8, PSMC4, PSMD1, PSMD12,
PSMD14, PSMD2, PSMD3, PSMD5, PSMD7, PSMD9, PSME4, PSMG1, PSMG2, PSTK, PSTPIP2, PTAR1, PTBP1, PTBP3, PTCHD4, PTF1A, PTGER4, PTGES3, PTGFRN, PTGIS, PTGR1, PTGR2, PTH, PTH1R, PTK2,
PTK2B, PTMA, PTN, PTP4A1, PTPA, PTPDC1, PTPN1, PTPN11, PTPN12, PTPN13, PTPN14, PTPN2, PTPN21, PTPN3, PTPN5, PTPN6, PTPRB, PTPRC, PTPRD, PTPRE, PTPRG, PTPRH, PTPRK, PTPRM, PTPRN2,
PTPRQ, PTPRR, PTPRS, PTPRT, PTPRU, PTPRZ1, PUM1, PUM3, PURA, PUS1, PUS7, PVT1, PWP2, PWWP2A, PWWP2B, PXDNL, PXYLP1, PYGM, PYHIN1, PYM1, PZP, QKI, QPCT, QRICH1, QTGAL,
R3HCC1L, R3HDM2, RAB10, RAB11FIP2, RAB14, RAB18, RAB19, RAB22A, RAB27A, RAB2A, RAB31, RAB32, RAB37, RAB39B, RAB3B, RAB3C, RAB3GAP2, RAB3IL1, RAB3IP, RAB40AL, RAB4A, RAB5A, RAB6B, RAB7A, RAB8B,
RAB9A, RABEP2, RABGAP1, RABGAP1L, RAC2, RACGAP1, RAD51, RAD51AP1, RAD51B, RAD54B, RAD54L2, RAET1K, RAF1, RAG1, RAI1, RAI14, RALBP1, RALGAPB, RAMP3, RAN, RANBP2, RANGRF, RAP1A, RAP1B, RAP2A,
RAPGEF1, RAPGEF2, RAPGEF4, RAPGEF5, RAPGEF6, RAPH1, RAPSN, RARB, RARG, RARRES1, RARS2, RASA1, RASA2, RASAL2, RASEF, RASGRF1, RASGRP1, RASGRP3, RASGRP4, RASSF10, RASSF3, RASSF5, RASSF6, RASSF8, RAVER2,
RAX, RB1CC1, RBAK, RBBP5, RBBP6, RBBP8, RBFOX1, RBFOX2, RBFOX3, RBIS, RBL1, RBM14, RBM17, RBM18, RBM19, RBM20, RBM28, RBM3, RBM33, RBM34, RBM39, RBM43, RBM45, RBM47, RBM6,
RBMS3, RBMX, RBP2, RBP7, RBPJ, RBX1, RCAN2, RCBTB2, RCC2, RCE1, RCN1, RD3, RECK, RECQL5, REEP1, REEP3, REEP5, REL, RELB, RELN, RERE, RESF1, REST, RETNLB, RETREG1,
RETREG3, REV1, REV3L, REXO1L1P, RFC1, RFC3, RFC5, RFK, RFLNA, RFNG, RFPL1, RFTN2, RFX2, RFX8, RGL1, RGMA, RGPD1, RGS1, RGS14, RGS3, RGS5, RGS6, RGS7, RGS8, RGS9,
RHBDD2, RHBG, RHEB, RHEX, RHOB, RHOBTB1, RHOBTB2, RHOG, RHOH, RHOJ, RHOQ, RIC8B, RIDA, RIF1, RIGI, RILP, RIMBP2, RIMS2, RIMS3, RIN2, RIN3, RIOK2, RIOX1, RIPK1, RIPK2,
RIPOR3, RIT1, RLF, RLIM, RMDN1, RMDN2, RMI2, RNASE12, RNASEL, RND1, RND3, RNF121, RNF122, RNF125, RNF126, RNF13, RNF135, RNF146, RNF150, RNF152, RNF157, RNF166, RNF170, RNF180, RNF185,
RNF19A, RNF19B, RNF212, RNF216, RNF220, RNF34, RNF38, RNFT1, RNGTT, RNLS, ROBO1, ROBO2, ROBO4, ROCK1, ROCK2, ROPN1L, ROR1, RORA, RORB, ROS1, RPAIN, RPAP1, RPAP3, RPGRIP1L, RPH3A,
RPH3AL, RPIA, RPL11, RPL14, RPL22, RPL24, RPL34, RPL37A, RPL38, RPL3L, RPL7L1, RPN2, RPP25, RPRD1A, RPRD1B, RPS10, RPS10P7, RPS13, RPS15A, RPS16, RPS21, RPS24, RPS26, RPS27A, RPS28,
RPS29, RPS5, RPS6KA1, RPS6KA2, RPS6KA5, RPS6KB2, RPS6KL1, RPTOR, RPUSD2, RPUSD4, RRAGC, RRAS2, RREB1, RRM1, RRM2B, RRN3, RRP12, RRP1B, RRP8, RRP9, RRS1, RSPH1, RSPH3, RSPO2, RSRC1,
RSRC2, RTCA, RTEL1, RTF1, RTF2, RTKN2, RTL6, RTL9, RTN2, RTN4, RTN4IP1, RTN4RL1, RTP4, RTTN, RUBCN, RUNDC3B, RUNX3, RUSC1, RUSC2, RWDD4, RXFP2, RYBP, RYK, RYR1, RYR2,
RYR3, S100A10, S100A11, S100A16, S100A7, S100PBP, S1PR1, S1PR2, SACK1H, SALL1, SALL3, SALL4, SAMD3, SAMD4A, SAMD4B, SAMD8, SAMHD1, SAMSN1, SAMTOR, SAP18, SAP30L, SARAF, SARS1, SART1, SART3,
SASH1, SASH3, SATB1, SATB2, SAXO2, SAXO6, SBK1, SBNO1, SBNO2, SBSPON, SCAF11, SCAF8, SCAI, SCAMP1, SCAMP2, SCAMP3, SCAMP5, SCAP, SCAPER, SCARA5, SCARB1, SCD5, SCFD2, SCG2, SCGB3A1,
SCIN, SCLY, SCMH1, SCML4, SCN10A, SCN1A, SCN3A, SCN3B, SCN4A, SCN5A, SCN8A, SCNM1, SCP2, SCPEP1, SCRT2, SCUBE3, SCYL2, SDC3, SDC4, SDCCAG8, SDHAF3, SDHAP1, SDHB, SDHC, SDK1,
SDK2, SDR9C7, SEC14L1, SEC14L2, SEC14L5, SEC22A, SEC23A, SEC23IP, SEC61A1, SEC61G, SEC63, SECISBP2, SEH1L, SEL1L3, SELENBP1, SELENOS, SELENOT, SELPLG, SEMA3C, SEMA3D, SEMA4B, SEMA4C, SEMA4D, SEMA4F, SEMA5A,
SEMA5B, SEMA7A, SEMG1, SENP2, SENP5, SENP8, SEPHS1, SEPHS2, SERAC1, SERINC2, SERINC3, SERINC5, SERP2, SERPINA1, SERPINA11, SERPINA13P, SERPINA3, SERPINB3, SERPINB7, SERPINE1, SERPINE2, SERPINF2, SERPING1, SERPINI1, SERTAD3,
SERTM1, SESN3, SESTD1, SETD1B, SETD2, SETD5, SETX, SF3B1, SF3B3, SF3B5, SFI1, SFMBT2, SFR1, SFRP1, SFRP2, SFRP5, SFSWAP, SFTPD, SFXN1, SFXN5, SGCB, SGCD, SGCZ, SGIP1, SGK1,
SGK2, SGK3, SGMS1, SGO2, SGPP1, SGPP2, SGSH, SGSM2, SH2B3, SH2D4A, SH3BP1, SH3BP4, SH3BP5, SH3D19, SH3GL3, SH3KBP1, SH3PXD2A, SH3RF1, SH3RF3, SH3TC1, SHANK2, SHB, SHC1, SHC3, SHC4,
SHCBP1, SHCBP1L, SHFL, SHH, SHISA3, SHLD2, SHMT1, SHOC1, SHOC2, SHPK, SHPRH, SHROOM3, SHTN1, SI, SIAH1, SIAH2, SIAH3, SIGIRR, SIGLEC15, SIK3, SIM1, SIN3B, SINHCAF, SIPA1L2, SIPA1L3,
SIRT1, SIRT2, SIRT5, SIRT7, SIT1, SIX1, SIX2, SIX3, SKA1, SKAP1, SKAP2, SKIL, SKINT1L, SKOR2, SLA2, SLAMF1, SLC10A2, SLC10A4, SLC10A6, SLC10A7, SLC11A2, SLC12A4, SLC12A5, SLC12A7, SLC12A8,
SLC13A1, SLC13A3, SLC13A4, SLC14A1, SLC14A2, SLC15A1, SLC15A4, SLC16A10, SLC16A5, SLC16A6, SLC16A7, SLC16A9, SLC17A9, SLC18A1, SLC19A4P, SLC1A3, SLC1A4, SLC1A7, SLC20A2, SLC22A1, SLC22A11, SLC22A15, SLC22A16, SLC22A23, SLC24A3,
SLC24A5, SLC25A12, SLC25A13, SLC25A16, SLC25A18, SLC25A20, SLC25A26, SLC25A28, SLC25A30, SLC25A32, SLC25A33, SLC25A36, SLC25A4, SLC25A45, SLC25A51, SLC26A3, SLC26A8, SLC26A9, SLC27A2, SLC27A4, SLC29A1, SLC29A2, SLC29A3, SLC2A13, SLC2A14,
SLC2A2, SLC2A3, SLC30A1, SLC30A10, SLC30A5, SLC30A7, SLC32A1, SLC34A3, SLC35A5, SLC35B1, SLC35B4, SLC35D4, SLC35F1, SLC35F4, SLC35F5, SLC35F6, SLC35G2, SLC36A1, SLC36A2, SLC37A3, SLC38A1, SLC38A12, SLC38A2, SLC38A3, SLC38A4,
SLC38A6, SLC38A7, SLC38A9, SLC39A10, SLC39A11, SLC39A5, SLC39A8, SLC41A1, SLC41A2, SLC43A1, SLC44A3, SLC44A5, SLC45A1, SLC45A2, SLC45A4, SLC46A2, SLC4A3, SLC4A4, SLC4A7, SLC4A8, SLC52A1, SLC60A1, SLC6A13, SLC6A17, SLC6A19,
SLC6A2, SLC6A6, SLC6A7, SLC6A9, SLC75A1, SLC7A1, SLC7A10, SLC7A14, SLC7A4, SLC7A5, SLC8A1, SLC8A3, SLC8B1, SLC9A2, SLC9A3, SLC9A4, SLC9A7, SLC9A8, SLC9A9, SLC9C1, SLCO1A2, SLCO1B3, SLCO1B7, SLCO2A1, SLCO2B1,
SLCO3A1, SLCO4A1, SLCO5A1, SLCO6A1, SLF1, SLF2, SLFN11, SLFN13, SLFN5, SLIRP, SLIRP-OT1, SLIT2, SLIT3, SLITRK5, SLITRK6, SLK, SLMAP, SLU7, SLX4, SLX4IP, SMAD2, SMAD6, SMAD7, SMAP1, SMAP2,
SMARCA1, SMARCA2, SMARCA5, SMARCAD1, SMARCAL1, SMARCC1, SMARCD2, SMARCD3, SMCHD1, SMCO1, SMG5, SMG7, SMIM10L2B, SMIM17, SMIM7, SMIM8, SMNDC1, SMO, SMOC1, SMPD3, SMUG1, SMURF2, SMYD1, SMYD2, SMYD3,
SNAP23, SNAPC1, SNAPC3, SNCG, SND1, SNED1, SNF8, SNHG1, SNHG29, SNORA21, SNORD56B, SNRK, SNRNP35, SNRNP40, SNRPA, SNRPB2, SNRPC, SNRPE, SNRPN, SNTA1, SNTB2, SNTG2, SNX10, SNX11, SNX13,
SNX16, SNX24, SNX29, SNX3, SNX8, SOCS2, SOCS3, SOCS5, SOCS7, SOHLH2, SORBS2, SORCS2, SORCS3, SOS1, SOWAHC, SOX1, SOX14, SOX15, SOX17, SOX2, SOX2-OT, SOX21, SOX4, SOX5, SP100,
SP140, SP3, SP4, SP5, SP7, SP8, SPACA7, SPAG16, SPAG4, SPAG5, SPARCL1, SPART, SPAST, SPATA13, SPATA16, SPATA17, SPATA24, SPATA3, SPATA31F1, SPATA31F2P, SPATA31G1, SPATA31H1, SPATA6, SPATC1, SPATS1,
SPATS2, SPATS2L, SPC24, SPC25, SPECC1L, SPEF2, SPEG, SPESP1, SPHKAP, SPIC, SPICE1, SPIDR, SPINK2, SPINK9, SPINT2, SPMAP2, SPMAP2L, SPMIP10, SPMIP3, SPN, SPNS1, SPOCD1, SPOCK1, SPOCK2, SPOCK3,
SPOPL, SPOUT1, SPRED1, SPRED2, SPRING1, SPRY2, SPRY4, SPRYD4, SPSB1, SPSB4, SPTB, SPTBN1, SPTBN4, SPTSSA, SRBD1, SRCIN1, SREK1, SRGAP1, SRP68, SRP9, SRPK1, SRPK2, SRRM2, SRRM4, SRRT,
SRSF1, SRSF3, SRSF4, SRSF5, SRSF6, SRXN1, SS18, SS18L1, SSBP1, SSBP2, SSBP3, SSBP4, SSH2, SSR3, SST, SSTR3, SSX2IP, ST18, ST3GAL1, ST3GAL3, ST3GAL4, ST3GAL5, ST3GAL6, ST6GAL1, ST6GAL2,
ST6GALNAC3, ST6GALNAC5, ST7, ST8SIA1, ST8SIA6, STAC, STAG1, STAMBP, STAMBPL1, STAP2, STARD3NL, STARD7, STAT1, STAT2, STAT3, STAT4, STAT5A, STAT5B, STAU1, STC1, STC2, STEAP1, STK10, STK11, STK11IP,
STK17B, STK3, STK32A, STK32B, STK33, STK38, STK38L, STK39, STK40, STMN1, STMN4, STN1, STPG1, STRBP, STRN, STT3B, STUM, STX11, STX16, STX2, STX4, STX6, STX8, STXBP5, STXBP5L,
STXBP6, STYK1, STYXL1, STYXL2, SUB1, SUCLG1, SUCLG2, SUCNR1, SUCO, SUDS3, SUGCT, SUGP2, SUGT1P1, SUGT1P3, SULF2, SULT1A1, SULT1B1, SUMO1, SUN1, SUOX, SUPT3H, SUPT4H1, SUSD1, SUSD2, SUSD6,
SV2C, SVOP, SVOPL, SYCP3, SYN1, SYN2, SYN3, SYNCRIP, SYNDIG1, SYNE1, SYNE2, SYNE4, SYNJ1, SYNPO, SYT10, SYT12, SYT13, SYT6, SYT9, SYTL4, TAB2, TAC1, TAC4, TACC1, TACC2,
TACR1, TAF11, TAF12, TAF13, TAF1A, TAF1C, TAF2, TAF4B, TAF5, TAF5L, TAFA4, TAGAP, TAL1, TAMALIN, TANC1, TANC2, TANGO6, TANK, TAOK1, TAOK3, TARBP2, TARP, TARS1, TAS2R38, TAS2R39,
TAS2R40, TAS2R42, TAS2R5, TAS2R7, TATDN1, TBC1D1, TBC1D13, TBC1D15, TBC1D17, TBC1D2, TBC1D31, TBC1D32, TBC1D3F, TBC1D4, TBC1D5, TBCA, TBCC, TBCEL, TBK1, TBL1XR1, TBPL1, TBX15, TBX2, TBX20, TBX21,
TBX22, TBX3, TBXAS1, TBXT, TCAF1, TCAM1P, TCEA3, TCEAL5, TCF25, TCF3, TCF4, TCF7, TCF7L1, TCF7L2, TCHHL1, TCHP, TCIM, TCL1A, TCOF1, TCP11, TCTN1, TDO2, TDRKH, TDRP, TEAD1,
TEAD4, TECPR2, TECRL, TECTB, TEDC2, TEKT3, TEKTL1, TENM2, TENM4, TENT2, TEP1, TEPSIN, TERB2, TERC, TERF1, TERF2IP, TESC, TESK1, TET1, TET2, TEX14, TEX264, TEX44, TEX47, TFAM,
TFAMP1, TFAP2A, TFAP2D, TFAP2E, TFCP2L1, TFEC, TFF3, TFG, TFR2, TFRC, TGFB3, TGFBR1, TGIF2, TGM2, TGS1, TH, THAP1, THBS1, THBS2, THEMIS, THOC7, THPO, THRA, THRAP3, THRB,
THSD4, THSD7A, THSD7B, THY1, TIAM1, TICAM2, TIFAB, TIGIT, TIMCC, TIMELESS, TIMM10, TIMM10B, TIMM9, TIMMDC1, TIMP3, TIPARP, TIPE3, TJP1, TJP2, TKFC, TLCD5, TLE1, TLE3, TLE4, TLE5,
TLK1, TLL1, TLN1, TLNRD1, TLR1, TLR10, TLR4, TLR6, TLR8, TLX1, TLX3, TM2D1, TM4SF1, TM4SF20, TM9SF1, TM9SF2, TM9SF3, TMBIM1, TMC5, TMC7, TMCC1, TMCO4, TMCO5A, TMED1, TMED10,
TMED2, TMED4, TMED9, TMEFF1, TMEFF2, TMEM106A, TMEM108, TMEM11, TMEM114, TMEM115, TMEM117, TMEM119, TMEM120B, TMEM131, TMEM131L, TMEM132B, TMEM132C, TMEM132D, TMEM132E, TMEM134, TMEM135, TMEM144, TMEM158, TMEM163, TMEM167A,
TMEM167B, TMEM169, TMEM170B, TMEM176A, TMEM177, TMEM183BP, TMEM184B, TMEM192, TMEM201, TMEM209, TMEM214, TMEM215, TMEM219, TMEM229A, TMEM235, TMEM243, TMEM244, TMEM247, TMEM25, TMEM255B, TMEM26, TMEM266, TMEM268, TMEM273, TMEM38B,
TMEM39B, TMEM40, TMEM41B, TMEM44, TMEM50A, TMEM51, TMEM54, TMEM63C, TMEM67, TMEM71, TMEM79, TMEM86A, TMEM98, TMIGD1, TMOD2, TMOD3, TMPO, TMPRSS11A, TMPRSS11B, TMPRSS11F, TMPRSS12, TMPRSS13, TMPRSS3, TMPRSS4, TMPRSS6,
TMT1A, TMTC1, TMTC4, TMUB1, TMX1, TNFAIP1, TNFAIP3, TNFAIP6, TNFAIP8, TNFRSF10B, TNFRSF11B, TNFRSF17, TNFRSF21, TNFRSF8, TNFRSF9, TNFSF11, TNFSF14, TNFSF15, TNFSF4, TNFSF8, TNFSF9, TNIK, TNIP2, TNIP3, TNKS,
TNKS2, TNNI3K, TNNT1, TNNT2, TNPO1, TNPO2, TNS1, TNS3, TNS4, TOB1, TOM1L1, TOMM20L, TOMM22, TOMM40L, TOMM7, TOMM70, TONSL, TOPAZ1, TOPORS, TOR4A, TOX, TOX2, TOX3, TP53, TP53BP2,
TP53I13, TP53INP1, TP53INP2, TP63, TPD52, TPD52L1, TPGS1, TPH2, TPK1, TPM1, TPM4, TPO, TPP2, TPPP3, TPR, TPRA1, TPRG1, TPST2, TPT1, TPTE, TRA2B, TRADD, TRAF1, TRAF2, TRAF3,
TRAF3IP2, TRAF4, TRAK1, TRAK2, TRAM1, TRANK1, TRAP1, TRAPPC2L, TRAPPC5, TRAPPC8, TRAPPC9, TRARG1, TRAT1, TRDMT1, TRDN, TREM2, TREML1, TRERF1, TRH, TRHDE, TRIB1, TRIB3, TRIL, TRIM2, TRIM24,
TRIM25, TRIM33, TRIM36, TRIM37, TRIM42, TRIM44, TRIM56, TRIM6, TRIM60, TRIM62, TRIM71, TRIM72, TRIM8, TRIO, TRIP11, TRIP12, TRIQK, TRIR, TRMO, TRMT2A, TRMT9B, TRPC3, TRPC4, TRPM1, TRPM3,
TRPM7, TRPS1, TRPV2, TSC22D1, TSC22D2, TSC22D4, TSEN15, TSG1, TSGA10, TSHR, TSHZ1, TSHZ2, TSHZ3, TSKU, TSLIG1, TSLP, TSN, TSNAX, TSNAXIP1, TSPAN1, TSPAN15, TSPAN32, TSPAN33, TSPEAR, TSPOAP1,
TSPYL3, TSSK4, TSSK6, TTC1, TTC12, TTC13, TTC21A, TTC22, TTC27, TTC28, TTC29, TTC39B, TTC39C, TTC4, TTC8, TTC9, TTI1, TTK, TTLL11, TTLL2, TTLL3, TTLL4, TTLL6, TTLL8, TTLL9,
TTYH1, TUBA1A, TUBA1C, TUBB, TUBG1, TUBGCP3, TUBGCP5, TULP3, TUT1, TUT4, TVP23C, TWF1, TWNK, TWSG1, TXLNB, TXN, TXN2, TXNDC16, TXNDC8, TXNIP, TXNL1, TXNRD1, TYK2, TYROBP, TYRP1,
U2AF1, U2AF2, U2SURP, UBA1, UBA3, UBA6, UBA7, UBAC2, UBALD2, UBASH3B, UBC, UBD, UBE2D2, UBE2E1, UBE2E2, UBE2E3, UBE2G1, UBE2H, UBE2L3, UBE2L6, UBE2M, UBE2O, UBE2R2, UBE2U, UBE2V1,
UBE3A, UBE3B, UBE3C, UBFD1, UBL3, UBL7, UBP1, UBQLN4, UBR2, UBR3, UBR4, UBR5, UBTD1, UBTD2, UBTF, UBXN1, UBXN10, UBXN11, UCHL1, UCK2, UFM1, UGGT1, UGGT2, UGP2, UGT1A10,
UGT1A6, UGT2B10, UGT2B4, UHRF1, ULK1, ULK2, ULK4, UMODL1, UMPS, UNC119, UNC13A, UNC13B, UNC13C, UNC45B, UNC5B, UNC5C, UNC5D, UNC93A, UPB1, UPF1, UPF2, UPK3B, UPP1, UQCC1, UQCC4,
UQCRFS1, URB2, URI1, USF3, USH2A, USP10, USP14, USP15, USP20, USP27X, USP28, USP30, USP31, USP32, USP33, USP34, USP38, USP39, USP40, USP42, USP46, USP49, USP7, USP8, USP9X,
USPL1, UST, UTP15, UTP20, UTP3, UTRN, UVRAG, UXS1, VAMP1, VAPA, VAPB, VASP, VAT1L, VAV1, VAV3, VAX1, VCF2, VCL, VDAC1, VDAC2, VDAC3, VDR, VEGFA, VEGFC, VEPH1,
VILL, VIM, VIPAS39, VIPR2, VIRMA, VMA22, VMP1, VPS11, VPS13A, VPS13B, VPS13D, VPS26A, VPS26C, VPS28, VPS37A, VPS37B, VPS41, VPS4A, VPS50, VPS54, VPS8, VRK1, VRK2, VRK3, VRTN,
VSTM1, VSTM2A, VSTM2L, VSTM5, VTI1A, VTN, VWA3B, VWA5A, VWC2, VWC2L, VWDE, VWF, VXN, WAC, WAPL, WARS1, WASF1, WASF2, WASF3, WASHC1, WASHC3, WASL, WBP1L, WDFY3, WDFY4,
WDR1, WDR12, WDR17, WDR18, WDR20, WDR25, WDR26, WDR27, WDR35, WDR41, WDR45B, WDR55, WDR70, WDR72, WDR74, WDR75, WDR77, WDR89, WEE1, WFDC2, WFDC3, WFIKKN2, WHAMMP2, WHR1, WHRN,
WIF1, WIPF1, WIPF3, WIPI2, WNK1, WNK2, WNK4, WNT10A, WNT11, WNT2B, WNT4, WNT5A, WNT5B, WNT6, WNT7A, WNT7B, WNT8A, WRAP53, WRN, WSB1, WSB2, WSCD2, WT1, WTIP, WWC1,
WWC2, WWC2-AS2, WWOX, WWP2, WWTR1, XAF1, XBP1, XCL1, XCR1, XDH, XIRP1, XIRP2, XKR4, XKR6, XKR7, XKR8, XKR9, XPO1, XPO4, XPO6, XPO7, XPR1, XRCC1, XRRA1, XTBD1,
XXYLT1, XYLT2, YAF2, YAP1, YBX3, YEATS2, YEATS4, YES1, YIF1B, YIPF5, YIPF7, YJU2B, YKT6, YLPM1, YTHDF1, YWHAE, YWHAH, YWHAQ, YWHAZ, YY1, ZAN, ZAP70, ZBTB1, ZBTB10, ZBTB18,
ZBTB20, ZBTB24, ZBTB25, ZBTB38, ZBTB40, ZBTB45, ZBTB7C, ZBTB8A, ZC3H11A, ZC3H12A, ZC3H12C, ZC3H12D, ZC3H13, ZC3H3, ZC3HAV1, ZCCHC14, ZCCHC2, ZCCHC3, ZCCHC7, ZCCHC9, ZCWPW1, ZCWPW2, ZDBF2, ZDHHC14, ZDHHC20,
ZDHHC23, ZDHHC6, ZFAND1, ZFAND2A, ZFAND3, ZFAND5, ZFAT, ZFHX3, ZFHX4, ZFP36, ZFP36L1, ZFP42, ZFP57, ZFP64, ZFP90, ZFPM1, ZFPM2, ZFR, ZFR2, ZFYVE19, ZFYVE26, ZHX1, ZHX2, ZHX3, ZIC1,
ZIC5, ZIM2, ZIM3, ZKSCAN2, ZKSCAN7, ZMAT4, ZMIZ1, ZMIZ2, ZMPSTE24, ZMYND11, ZMYND8, ZNF10, ZNF121, ZNF124, ZNF146, ZNF18, ZNF180, ZNF181, ZNF2, ZNF205, ZNF208, ZNF212, ZNF214, ZNF217, ZNF219,
ZNF221, ZNF226, ZNF235, ZNF236, ZNF239, ZNF26, ZNF266, ZNF267, ZNF274, ZNF277, ZNF280B, ZNF280D, ZNF281, ZNF285, ZNF286A, ZNF287, ZNF302, ZNF335, ZNF346, ZNF354A, ZNF354B, ZNF365, ZNF366, ZNF383, ZNF385A,
ZNF385B, ZNF385D, ZNF395, ZNF398, ZNF416, ZNF423, ZNF431, ZNF442, ZNF443, ZNF445, ZNF446, ZNF462, ZNF488, ZNF491, ZNF496, ZNF503, ZNF507, ZNF512, ZNF518B, ZNF536, ZNF541, ZNF544, ZNF546, ZNF557, ZNF560,
ZNF566, ZNF573, ZNF592, ZNF593, ZNF595, ZNF607, ZNF609, ZNF616, ZNF618, ZNF627, ZNF629, ZNF638, ZNF646, ZNF652, ZNF664, ZNF665, ZNF668, ZNF675, ZNF676, ZNF69, ZNF695, ZNF697, ZNF703, ZNF709, ZNF716,
ZNF718, ZNF727, ZNF729, ZNF740, ZNF763, ZNF766, ZNF767P, ZNF775, ZNF778, ZNF780A, ZNF783, ZNF787, ZNF790, ZNF800, ZNF804A, ZNF804B, ZNF813, ZNF816, ZNF826P, ZNF827, ZNF831, ZNF862, ZNF92, ZNFX1, ZNRF2,
ZNRF3, ZPBP, ZPBP2, ZPLD1, ZRANB3, ZSCAN10, ZSCAN20, ZSWIM2, ZSWIM5, ZSWIM6, ZWINT, ZXDC, ZZZ3

Link: http://www.ncbi.nlm.nih.gov/gene/6774
